# ZNF670 (zinc finger protein 670)

Organism: Homo sapiens
Source: ChEA3, ARCHS4 co-expression library
Content: the 300 genes whose expression follows the factor's most closely across public RNA-seq samples

Co-expressed genes (300):
SCRN3, TPTE2P3, KRT18P4, ARL2BPP6, SRP9, ZNF708, METTL14, PROK1, PRDX3, PSMD14, ACAT2, PSMB5, TOMM5, ILF2, H2AZ1, PSMA3, PSMA4, PAIP1, SCFD1, ZNF350, PSMB1, FARSB, ZSWIM5P2, IDH1, SMOC2,
EEF1E1, GMNN, NAE1, HMGB1, MRPL11, EIF5, EIF4EP2, RAN, EXOSC3, EBP, PSPH, CKS1B, SUMO1, MORF4L1, PSMA2, EIF4E, SNRPE, HDAC2, PRDX1, AMBP, CCNC, LRRC42, PPA2, NIF3L1, TSPAN6,
MMADHC, SSB, SEC13, CCT8, PTPN20CP, MAD2L1, UQCRC1, NUP37, ADH5, NPM1, PDCD5, SNRNP40, HIGD1A, PSMB2, OSTC, THOC3, PRDX4, SSPN, YIF1A, OR6M2P, CCT2, TPI1, EIF1AX, PSMD11, SETD9,
UBE2V2, DCAF13, GTF3C6, CALM2, ATP5F1B, TMEM177, CDC123, MRPL42, CIMIP4, ARID2, PSMA7, RPL15, TIMCC, SUMO2, DTYMK, TMX2, SINHCAF, AK6, BRIX1, UBE2N, GCSH, TXNL1, CXADR, CENPN, GLRX3,
OIP5, HSPE1-MOB4, SRSF3, PAK1IP1, CCDC179, LSM3, EIF1B, MRPL50, VDAC2, MRPL3, PSMB6, SNRPB, PTGES3, SLC25A5, PSMD12, EIF6, HSD17B10, MRPL47, ASNSP1, CYCS, DNAJB11, APOA2, SKP1, ACTL6A, MRPL22,
HGD, GNG5, IL20RA, NME1, BCCIP, LDHB, CCT6A, TAS2R64P, NR1H4, VBP1, HAUS1, GPN3, MRPL13, PSMA1, EIF3I, RBM4B, JAGN1, G3BP1, TBCCD1, SPCS2, CHCHD4, ZFAND6, PSPHP1, NOP16, LSM5,
GGH, COCH, BTF3L4, PMPCB, SSBP1, MTX2, CRIPTO, EIF3M, PSMB3, PPP1CA, TMEM97, BAG4, NR6A1, FKBP3, HAT1, MRPS35, MRPL39, TLE5, HSPD1, CNBP, VTA1, AK4, PAICS, MTCH2, PSAT1,
MSH2, MIX23, ZNF22, ADSL, ANAPC13, DRG1, ZNF281, PSMB7, COPS8, OR1X5P, TFG, NDUFAB1, POP7, DNM2, L1TD1, MRPS18C, HELLS, COPS3, FUCA2, NUTF2, APEX1, MAGOHB, DPH3, MINK1, SRP19,
GCSHP5, GSTP1, TAF9, TFAM, SKIL, DPY30, LSM12, VRK1, ATP5PB, GTF2IP14, PPIL1, TM4SF5, DYNC1LI1, RNF2, GPC3, NUDT15, FDFT1, UBE2T, CCT5, ACP1, GEMIN7, PSMC2, KIAA1586, TLN1, RBM4,
SRSF10, ENAH, GGCT, UCHL3, TMEM215, TMEM259, MTF2, SNRPG, SMIM20, TIMM17A, EXOSC8, SNX2, NUCB1, BCAS2, MORF4L2, WDTC1, RAD51AP1, SLC43A1, NDUFC2, DCPH1, PSMA6, DBI, RCHY1, PDS5B, ATP5F1C,
RARS2, RFC4, GTF2A2, DPM1, MAPK1IP1L, FUNDC1, PSMC1P1, HMGN3, MRPL37, TMTC3, TXNDC9, ASF1A, PSMA5, FANCL, TUBG1, PPP1R9B, FBRS, POLR3G, KPNA2, RAB1A, SNRPC, RANBP1, ATXN7L3, XRCC6, RAMAC,
PAFAH1B3, TAOK2, HOXD9, MRS2, COX5A, SUB1, SET, BZW1, NDUFV2, BNIP3P17, MPHOSPH6, FDPS, BCAT1, DEFA9P, CIC, TIMM10, SRP14, TERF1, EIF4EBP1, NHP2, RARS1, TCP1, METTL5, HSPA8P16, ATP5PO
